# PMC3515772-11481 2012 9409 MOESM1 ESM.xls-ART-HAND Vs AD-Up-regulated Genes In ART-HAND And AD

Organism: Homo sapiens
Source: Enrichr library Rummagene signatures
Set type: gene sets mined from supplementary tables of open-access papers
Resource: https://rummagene.com/

Labelled up (37):
- EPSTI1 (epithelial stromal interaction 1)
- PLSCR1 (phospholipid scramblase 1)
- AZGP1 (alpha-2-glycoprotein 1, zinc-binding)
- LRRC3B (leucine rich repeat containing 3B)
- TPBG (trophoblast glycoprotein)
- TIFA (TRAF interacting protein with forkhead associated domain)
- RSAD1 (radical S-adenosyl methionine domain containing 1)
- CXCL3 (C-X-C motif chemokine ligand 3)
- PARP14 (poly(ADP-ribose) polymerase family member 14)
- PARP9 (poly(ADP-ribose) polymerase family member 9)
- CR1L (complement C3b/C4b receptor 1 like)
- FAM167A (family with sequence similarity 167 member A)
- HLA-DQA2 (major histocompatibility complex, class II, DQ alpha 2)
- LYN (LYN proto-oncogene, Src family tyrosine kinase)
- IRS2 (insulin receptor substrate 2)
- CXCL1 (C-X-C motif chemokine ligand 1)
- TGFB2 (transforming growth factor beta 2)
- TKT (transketolase)
- FZD7 (frizzled class receptor 7)
- TRIM52 (tripartite motif containing 52)
- B2M (beta-2-microglobulin)
- HILPDA (hypoxia inducible lipid droplet associated)
- DEPP1 (DEPP autophagy regulator 1)
- DTX3L (deltex E3 ubiquitin ligase 3L)
- CYRIB (CYFIP related Rac1 interactor B)
- CXCL2 (C-X-C motif chemokine ligand 2)
- CR1 (complement C3b/C4b receptor 1 (Knops blood group))
- HLA-DQA1 (major histocompatibility complex, class II, DQ alpha 1)
- SLC39A14 (solute carrier family 39 member 14)
- ARAF (A-Raf proto-oncogene, serine/threonine kinase)
- SLC7A2 (solute carrier family 7 member 2)
- HLA-DQB1 (major histocompatibility complex, class II, DQ beta 1)
- GPNMB (glycoprotein nmb)
- GPI (glucose-6-phosphate isomerase)
- HLA-DQB2 (major histocompatibility complex, class II, DQ beta 2)
- MAFB (MAF bZIP transcription factor B)
- NANOS1 (nanos C2HC-type zinc finger 1)

Study: PMC3515772
